DILTIAZEM MALATE
Homo sapiens, DGIdb

Targets (4):
- CACNA1C (calcium voltage-gated channel subunit alpha1 C): blocker; ChEMBL
- CACNA1D (calcium voltage-gated channel subunit alpha1 D): blocker; ChEMBL
- CACNA1F (calcium voltage-gated channel subunit alpha1 F): blocker; ChEMBL
- CACNA1S (calcium voltage-gated channel subunit alpha1 S): blocker; ChEMBL
